Organism: Homo sapiens
Source: Probes & Drugs

Targets (10):
- GRIN2C (glutamate ionotropic receptor NMDA type subunit 2C): antagonist
- GRIN1 (glutamate ionotropic receptor NMDA type subunit 1): antagonist
- GRIN2B (glutamate ionotropic receptor NMDA type subunit 2B): antagonist
- GRIN2D (glutamate ionotropic receptor NMDA type subunit 2D): antagonist
- OPRD1 (opioid receptor delta 1): biochemical pActivity 6.93
- GRIN2A (glutamate ionotropic receptor NMDA type subunit 2A): antagonist
- GRIN3A (glutamate ionotropic receptor NMDA type subunit 3A): antagonist
- OPRM1 (opioid receptor mu 1): biochemical pActivity 6.93
- GRIN3B (glutamate ionotropic receptor NMDA type subunit 3B): antagonist
- OPRK1 (opioid receptor kappa 1): biochemical pActivity 6.93

Compound: KETOBEMIDONE
